Organism: Homo sapiens
Source: Rat Genome Database disease ontology annotations
Evidence codes: IAGP association of genotype and phenotype

Genes annotated directly (1):
- TBX2 (T-box transcription factor 2): IAGP from ClinVar; IAGP from OMIM; IAGP from ClinVar PMID:25741868; 1 more

Disease: vertebral anomalies and variable endocrine and T-cell dysfunction
A syndrome that has material basis in heterozygous mutation in the TBX2 gene on chromosome 17q23 and is characterized by craniofacial dysmorphisms, cardiac anomalies, skeletal malformations, immune deficiency, endocrine abnormalities and developmental impairments.
Identifier: DOID:0070345
Synonyms: heterozygotes for TBX2 variants; VETD
Parent terms: is a autosomal dominant disease; is a syndrome; is a Multiple Abnormalities
